craniosynostosis 3
Homo sapiens, Alliance of Genome Resources disease annotations

A craniosynostosis that has material basis in heterozygous mutation in the TCF12 gene on chromosome 15q21.

Identifier: DOID:0061011
Synonyms: coronal craniosynostosis; CRS3; TCF12-RELATED CRANIOSYNOSTOSIS
Parent terms: is a autosomal dominant disease; is a craniosynostosis
Evidence codes: IAGP association of genotype and phenotype

Associated genes (1):
- TCF12 (transcription factor 12): implicated, IAGP
